Organism: Mus musculus
Source: UniBind robust binding sites (part 1 of 7)
Method: ChIP-seq peaks with a well-placed motif match, within 1000 bases of a transcription start site; from most of the collection's experiments

Genes with a site, most supported first (17652):
Mcm3, Sumo1, Atg16l1, Dtymk, Pigm, Rpf2, Mcm3ap, Ybey, Ublcp1, Mrpl12, Nol10, ENSMUSG00000114024, Efcab11, Tdp1, Mplkip, Sugct, Ippk, Isca1, ENSMUSG00000089875, Zcchc9, Aggf1, Eaf1, Mettl6, Acin1, 1700123O20Rik,
Scrib, Top3b, Uqcc4, Ercc3, Srp19, Pggt1b, Zfp407, Sf3b2, Gm50203, Hif1an, Tmem230, Cnbd2, Scand1, Mocs3, Dpm1, ENSMUSG00000093752, Mcl1, St7l, Capza1, Ints12, Gstcd, Trmt10a, Mttp, Bag1, Chmp5,
Rraga, ENSMUSG00000101493, Ube2j2, Utp3, Rchy1, Thap6, Ap4m1, Mcm7, Zyx, Tada3, Arpc4, Hnrnpf, Gm43863, Kdm5a, Ccdc97, Tsg101, Ppp4c, Zfp668, Zfp646, Tssc4, Pik3r2, ENSMUSG00000100691, Farsa, Cog8, Nip7,
Rab11a, Unc50, Coa5, Mob4, Stk11ip, Eif4e2, Hjurp, Vps4b, Mdm4, Gm29257, Snrpe, Smg7, Usf1, Sde2, Spata17, Gpatch2, Septin10, Sowahc, Agpat3, Gm47992, Dohh, Zc3h10, 2810021J22Rik, Natd1, Vmp1,
Ptrh2, Cltc, Sp2, Pgap3, Krt10, Ddx5, Cep95, Mrpl58, Endov, A930037H05Rik, P4hb, Psen1, Gpatch2l, Pak1ip1, A730081D07Rik, Faf2, Tut7, ENSMUSG00000114354, Exoc3, Rfesd, Ptcd2, Mrps27, 4833420G17Rik, Pde12, ENSMUSG00000096052,
Mir7672, Selenok, Mapk1ip1l, ENSMUSG00000114977, Ap5m1, Exoc5, Mrpl52, Ift88, Ska3, Mrpl57, Rpl37, Brix1, Rad1, Zfp622, Slc25a32, Dcaf13, Zfp623, Exosc4, Commd5, Prkag1, Gspt1, Mir1945, Klhl6, Cct8, B130034C11Rik,
Morc3, ENSMUSG00000116927, Prdm15, Lnpep, Myl12b, Myl12a, Gm49909, Sra1, Rps14, Hmgxb3, Fbxo38, Spink10, Napg, Txnl1, Kat5, Prdx5, Trmt112, Prpf19, Cstf2t, ENSMUSG00000117848, Sfr1, Ndor1, Tmem203, Wdr5, Urm1,
Dync2i2, Fubp3, Nup214, Fbxw2, Arpc5l, Arhgap1, Zfp408, Mga, Xrn2, Trp53rkb, Slc9a8, Arfgap1, Pdcd10, Ppid, Stpg2, Bcl10, Rpf1, Nbn, Smim8, Nfx1, Tex10, Caap1, Ppcs, Zmynd12, Cap1,
Gale, Necap2, Aurkaip1, Nom1, Ythdc1, Arpc3, Rabgef1, Nsun5, Rac1, Pomp, Wasl, Cep41, Tprkb, Nat8f1, C87436, Gt(ROSA)26Sor, Phb2, Emg1, Grcc10, Rnu7, Cops7a, Zfp787, Gm45841, Zbtb45, Ccdc9,
Zfp568, Tmem126a, Gm44907, Lamtor1, Tomt, Zfp866, Atp13a1, Ndufa13, Tssk6, Lsm4, Fam32a, Cfap20, Nfat5, Txnl4b, Dhx38, Ddx19b, Dync2h1, Dcun1d5, Mtmr2, Zfp426, Zfp266, Eif3g, Msantd2, Mpzl3, Gm48840,
Pih1d2, Nkapd1, Fbxo22, Bbs4, Polr2m, Pigb, Pigbos1, Gm20661, Arih2, Snhg6, Osgepl1, Ndufb3, Hycc2, Mettl21a, Gm28982, Arpc2, Trip12, Ube2f, Per2, Asb1, Capn10, Ing5, Fam174a, Gin1, Ppip5k2,
Clasp1, Insig2, Gm37174, Ddx18, Actr3, Dars1, Cacybp, 4933417C20Rik, Klhl20, Ndufs2, Pfdn2, Nit1, Cox20, ENSMUSG00000086350, A130010J15Rik, Rmnd1, Dcph1, Katna1, Ahi1, Tbpl1, LOC139637970, Nt5dc1, Tfam, Slx9, Cdc34,
Ndufs7, Rexo1, Gm16104, Sirt6, Nopchap1, 1810014B01Rik, Cradd, Ccdc59, Mettl25, Gm48851, Krr1, Thap2, Zfc3h1, Llph, Thoc5, Dbnl, Ccm2, Tbrg4, Actr2, Mtif2, Psme4, Rars1, Vdac1, Hspa4, Rapgef6,
Adprm, Sco1, Txndc17, 4933427D14Rik, Gm57849, Tsr1, Ovca2, Crk, ENSMUSG00000085941, Pex12, Ap2b1, Dhrs11, 4930502E09Rik, Nme1, Nme1-nme2, Eif1, Dnajc7, Nkiras2, Gosr2, C130046K22Rik, Pecam1, Polg2, Psmd12, Amz2, Prkar1a,
Exoc7, Jmjd6, Mettl23, Pgs1, Eif4a3, Asxl2, 1110002L01Rik, Adam17, Gm49586, Psma6, 9330151L19Rik, Gm49383, Arid4a, 3110056K07Rik, Atp6v1d, Eif2s1, ENSMUSG00000112545, Srsf5, ENSMUSG00000112880, Gtf2a1, Gm10433, Gm48296, Ddx24, Tecpr2, Cinp,
Gm48405, Tasor2, Gtpbp4, Zscan12, Zkscan8, Exoc2, ENSMUSG00000056257, Riok1, Cage1, Secisbp2, Rab24, Ddx46, Srd5a1, Nsun2, Med10, Clptm1l, Tmem167, Xrcc4, Ankra2, Utp15, Cdk7, Zswim8, Gmfb, Tmem260, Mettl3,
Rnaseh2b, Trim35, 1700001G11Rik, ENSMUSG00000114446, Commd6, Ndfip2, Ubac2, ENSMUSG00000102112, Tm9sf2, ENSMUSG00000085615, Sub1, Vps13b, 4933427E11Rik, Jrk, C030006K11Rik, Nol12, Rps19bp1, Zc3h7b, Pfkm, Senp1, ENSMUSG00000097150, Atg101, Aaas, Gm36246, Nubp1,
Snx29, Ncbp2, Ncbp2as2, Zbtb11, ENSMUSG00000102101, Nsun3, Mrpl39, Gabpa, Atp5pf, Usp16, Ifnar1, Setd4, Wdr27, 1600012H06Rik, Kctd5, Rnps1, D330041H03Rik, Mrps34, Eme2, Tsr3, Gnptg, Atp6v0e, Pex6, Yju2, Gm16712,
Sh3gl1, Micos13, Washc1, ENSMUSG00000073374, Birc6, Prepl, Camkmt, Epc1, Mir1893, Gm28529, Snrpd1, Impact, Slc25a46, ENSMUSG00000092124, Paip2, Gm50163, C330018D20Rik, Rbm22, Ptpn2, Mrpl21, Ighmbp2, Ndufs8, Ndufv1, Syvn1, Tmem179b,
Fth1, Fen1, Tmem258, Pum3, Noc3l, Zfp518a, Mir8092, Chuk, Bloc1s2, Gsto2, Shoc2, Bbip1, Prpf18, Nudt5, Cdc123, Mindy3, Dnajc1, Pdss1, ENSMUSG00000069136, Acbd5, Pmpca, Entr1, Surf6, Ttf1, Lrrc8a,
ENSMUSG00000100747, Gpr107, D330023K18Rik, Prpf40a, Arl6ip6, Mettl5, ENSMUSG00000085735, Hat1, Rbm45, Dnajc10, Slc39a13, Slc35c1, Alkbh3, Cstf3, Dnajc24, ENSMUSG00000074981, Fam98b, Ndufaf1, Ubr1, Spg11, Gabpb1, ENSMUSG00000098024, Ap4e1, Snrpb, Itpa,
Fkbp1a, ENSMUSG00000087433, Bcl2l1, Rab5if, 5430405H02Rik, Snhg17, Ywhab, Dnttip1, Wfdc3, Zfp335, Zfp335os, Ptpn1, Rtf2, LOC118568483, Pex2, ENSMUSG00000088229, C030034L19Rik, Ndufb5, Mrpl47, 4930577N17Rik, Elf2, Dhx36, Serpini1, ENSMUSG00000074513, Tmem154,
Ssr2, Tpm3, Zfp687, ENSMUSG00000085956, Setdb1, Vps45, Rnpc3, Gar1, Rpl34, Gm42997, Aimp1, Tbck, Zzz3, Lrriq3, Fpgt, Zranb2, ENSMUSG00000105834, Srsf11, Coq3, Rars2, Orc3, Slc35a1, Gne, Tm2d1, ENSMUSG00000088548,
Mier1, Dnai4, Med8, Szt2, Ppih, Yrdc, 1110065P20Rik, Stk40, AU040320, Ncdn, Taf12, Med18, Ddost, Lrrc47, Rer1, Morn1, Cdk11b, Gm16023, Mrpl20, Psmc2, Dnajc2, Orc5, 6030443J06Rik, Dnajb6, ENSMUSG00000053121,
Rbks, Babam2, Gm43852, Uvssa, Bloc1s4, Gm43701, Wdr1, Tmem33, Gm40314, Srd5a3, Exoc1, Ankrd17, Gm9958, Sdad1, 5430416N02Rik, ENSMUSG00000098711, ENSMUSG00000098793, Gm42690, Mrps18c, Helq, Gm43511, Pigg, Gm43081, Sart3, Iscu,
Git2, Prkab1, Spring1, Rnft2, Slc15a4, Gm43474, Sfswap, ENSMUSG00000104873, Gtf2ird2, Bcl7b, Zscan21, Wipi2, Actb, Zdhhc4, ENSMUSG00000089889, ENSMUSG00000097321, Rfc3, Ssbp1, Lsm5, Kbtbd2, ENSMUSG00000108080, Mad2l1, Tgoln1, Cct7, Pradc1,
Snrnp27, Sec61a1, Gm44430, Rbsn, Setd5, Atg7, Rpl32, Snora7a, Csgalnact2, Gm5112, Ing4, Gm44597, Ndufa9, Itfg2, Caprin2, Tfpt, Prpf31, Zfp865, Epn1, Chmp2a, Sympk, Foxa3, Rps19, Rps16, ENSMUSG00000077711,
Garre1, Dpy19l3, Nr1h2, Pnkp, Saal1, Gtf2h1, Hps5, Spty2d1, Gm32031, Gm44686, Polg, ENSMUSG00000108599, Ngrn, Wdr73, Rps17, Efl1, Saxo2, Crebzf, Ankrd42, Gm37008, Pold3, Mrpl48, Zfp143, ENSMUSG00000073867, Snord14a,
Rps13, Gm44777, Rexo5, Eri2, Dctn5, Palb2, Tnrc6a, Atxn2l, Bola2, Slx1b, Wdr11, Sirt3, Psmd13, Mrpl23, Elavl1, Ccl25, Lig4, Arhgef7, Thap1, Mak16, Cdkn2aip, E030037K01Rik, Tmem192, Gm45242, Ap1m1,
Cherp, Usp38, Dhps, Lonp2, Tmem208, Fbxl9, Mon1b, Mlycd, Cdk10, Tsnax, Gm45805, Chordc1, Zfp558, Ppan, Fdx2, Gm49373, Kri1, Prkcsh, Odad3, Vps11, Ubl7, Dpp8, Cox7a2, Cdc50a, 4930429F24Rik,
Rpl29, Rassf1, Klhl18, Kif9, Oxsr1, Hcfc1, Las1l, Rlim, Sf3b1, Bzw1, Glb1l, Stk16, Rhbdd1, Fbxo36, Armc9, Tsn, Gm27184, Tmem185b, Ppp1r15b, Gm26616, Adipor1, Tor1aip1, Tor1aip2, Pigc, Gm38304,
Mpc2, Dcaf6, Ufc1, Ncstn, Copa, Nvl, Cnih4, Aida, Brox, Taf1a, Tatdn3, Nsl1, ENSMUSG00000097416, Gm32250, Shprh, ENSMUSG00000019865, Vta1, Cenpw, Zbtb24, Snx3, Eif4ebp2, Pofut2, Gm10941, Tpgs1, Sbno2,
2310011J03Rik, Adat3, Scamp4, Dapk3, Washc4, Polr3b, ENSMUSG00000097309, Nedd1, Metap2, Ube2n, Rab21, ENSMUSG00000112301, Mdm2, Tmbim4, R3hdm2, Polm, Ykt6, Nudcd3, A730071L15Rik, Ppp4r3b, ENSMUSG00000086725, Ttc1, Thg1l, Med7, Trim11,
2310058D17Rik, Iba57, Cox10, ENSMUSG00000087497, Vps53, Nsrp1, Mir423, Cct6b, Zfp830, Ppp1r9b, Snx11, Cwc25, Dhx8, Plekhm1, Limd2, ENSMUSG00000075480, Mtnap1, Vcf1, Tnrc6c, Usp36, Alyref, Anapc11, Wdr45b, Cenpo, Ptrhd1,
Rps7, Klhdc2, Exd2, S2bpcox16, Synj2bp, Gm17191, ENSMUSG00000091947, Med6, Ptgr2, Zfp410, Gm47484, Sptlc2, ENSMUSG00000088789, Glrx5, ENSMUSG00000113722, Wdr37, Gm48374, Tbce, Zkscan3, ENSMUSG00000113440, Slc35b3, ENSMUSG00000096932, Rnf44, Qng1, Naa35,
Ercc6l2, Cdk20, ENSMUSG00000113696, Pdcd6, Serinc5, Gfm2, Nsa2, Btf3, Gm9828, Rad17, ENSMUSG00000052293, ENSMUSG00000078941, Erbin, Arl15, Ndufs4, Polr3a, Dcp1a, Dph3, Oxnad1, Dcaf11, ENSMUSG00000053588, Wdfy2, Mir8098, Extl3, Ccar2,
Itm2b, Sugt1, Nup155, Cct5, Atpsckmt, Ywhaz, Phf20l1, ENSMUSG00000099958, Puf60, Ppp1r16a, Tomm22, Cyb5r3, Gm49463, Pacsin2, Tbc1d22a, Creld2, Alg12, Selenoo, Ncaph2, Lmf2, Gxylt1, Arf3, Tmbim6, Slc61a1, Rsl1d1,
2610020C07Rik, Bfar, Pphln1-ps1, Thap7, Gm49785, Magef1, Lrch3, Zfp148, 1700007L15Rik, Timmdc1, Cd47, Trmt10c, 4930453N24Rik, Hemk2, Ltn1, A930006K02Rik, Gm49626, Gm49625, Tulp4, Sft2d1, 4930506C21Rik, Gm49987, Psmb1, Tbp, Pdcd2,
Zfp54, Zfp943, Zfp942, Traf7, Snord60, Rab26os, Zbtb9, Gm50253, Wdr4, Gm50103, Rpl7l1, Fem1a, Hnrnpll, Pigf, Cript, Msh6, Trappc8, Polr2d, Gm26533, Epb41l4aos, Gm23639, Etf1, Dele1, 1700086O06Rik, Ap3s1,
Atg12, Srfbp1, Phax, Aldh7a1, Seh1l, Gm26910, BC031181, Gm50313, Pias2, Gm50209, Ctdp1, Eif1ad, Banf1, Sart1, ENSMUSG00000117959, Cox8a, Tmem138, Cyb561a3, Rfx3, Minpp1, Gm54639, Rrp12, Pdcd11, Atp5mk, Smndc1,
ENSMUSG00000117768, Zdhhc6, Vti1a, Cdnf, Msantd7, Hspa14, Atp5f1c, Kin, Spopl, Dnlz, ENSMUSG00000086779, Gle1, Zc3h15, Kbtbd4, Ndufs3, Dgkz, Ttc17, 2810002D19Rik, Emc4, Mfap1b, Usp8, Ubox5, Fastkd5, Mcm8, Trmt6,
Csnk2a1, Raly, Ppp1r16b, Oser1, ENSMUSG00000099632, Serinc3, 0610039K10Rik, Stk4, Acot8, Zswim3, Stau1, Zfp64, Uckl1, Pik3ca, Ttc14, Mfsd8, Abhd18, Gm2011, Ccnl1, Gm37305, Rps3a1, Gm37933, Rab13, Rps27, Ints3,
Pogz, Psmb4, Gabpb2, Gm16740, Sf3b4, ENSMUSG00000097204, Txnip, Nras, Ddx20, Gnai3, Prpf38b, Ap1ar, Gm43653, Lamtor3, Gm43689, Tmem68, Tgs1, Mdn1, Lyrm2, Aptx, Rps6, Orc1, Prpf38a, Nsun4, Sf3a3,
Adprs, Srrm1, Lypla2, ENSMUSG00000059291, Zbtb17, Exosc10, Ski, Slc35e2, Ssu72, Ccnl2, Noc2l, Armc10, Fbxl13, 1700096K18Rik, Ube3c, ENSMUSG00000101678, Gtf3c2, Zfp513, Tmem128, Ncapg, 1600023N17Rik, Slc30a9, Slain2, ENSMUSG00000052154, Ppat,
Paics, Uba6, Cox18, Mrpl1, Sec31a, Gm43592, Mlec, Rbm19, Ptpn11, Rpl6, Gm26205, P2rx4, Vps37b, ENSMUSG00000106261, Arl6ip4, Gtf2h3, Eif2b1, Zfp113, Ap5z1, Zfp316, BC030343, Zfp655, Sdhaf3, Gm26774, Mios,
Pot1a, Calu, Tnpo3, Mtpn, Ubn2, Rpia, Mogs, Dguok, Snrpg, Isy1, Cnbp, ENSMUSG00000107798, Rab7, Ruvbl1, Ccdc174, Gm44712, Eogt, Gm44065, Trnt1, Thumpd3, Gm43868, ENSMUSG00000042087, Bms1, Mlf2, Zfp384,
Ddx47, Recql, Golt1b, Mrps35, Leng8, D030047H15Rik, Rps5, Nop53, ENSMUSG00000093249, Ercc1, Clasrp, Smg9, Psmd8, Zfp175, 1700028J19Rik, 2410002F23Rik, Gm28496, Nosip, Prrg2, Nucb1, Tm2d3, Det1, ENSMUSG00000108791, Fanci, 2900076A07Rik,
Rps3, Snord15a, Xntrpc, Rnf121, Xndc1, Tmem9b, 4930431P19Rik, Ubfd1, Ears2, Xpo6, Ypel3, ENSMUSG00000055323, Fadd, Cul4a, Pcid2, Champ1, 2610005L07Rik, Smim19, Slc20a2, Gins4, Lsm1, Bag4, Tti2, Snord13, Ubxn8,
Naf1, Ccdc124, Rab8a, Gm16091, Klf2, F2rl3, Noazfp, Dnajb1, D8Ertd738e, Nudt21, Ogfod1, Ciao2b, E2f4, Atmin, Zc3h18, Cog2, Fsaf1, Gnpat, Gm26397, Tomm20, Itgb1, Med17, Keap1, Yipf2, Timm29,
Arcn1, Pafah1b2, Gm5617, Rbm7, Fdxacb1, Cfap68, Ddx10, Trip4, Ppib, Usp3, Ccpg1, Pierce2, Atr, 1700065D16Rik, Cep63, Anapc13, Dnajc13, Gm37563, Elp6, Cnot10, Cmtm6, Azi2, Rpsa, Ulk4, ENSMUSG00000110863,
Slc25a53, Ap1s2, Tceanc, Vcpip1, Gm39590, Lmbrd1, Fam168b, Arid5a, Tgfbrap1, Tpp2, Ercc5, Ormdl1, Pms1, Gm28778, Casp8, Creb1, Chpf, Tmem198, Mrpl44, Mff, ENSMUSG00000097564, Cops8, Thap4, Atg4b, Elk4,
Ddx59, 9230116N13Rik, Mrps14, Zbtb37, Gas5, Gm26224, Nuf2, Mpz, Sdhc, ENSMUSG00000104351, Psen2, Wdr26, Srp9, Fbxo28, Disp1, Rab3gap2, Cenpf, Mthfd1l, Ltv1, Mtfr2, Trmt11, Pdss2, Serinc1, Ddx21, Gm47257,
Ddx50, Slc25a16, Dna2, Rnf126, Pwwp3a, Rps15, Tcf3, Csnk1g2, Sgta, ENSMUSG00000053603, Appl2, Btg1, Bbs10, Lemd3, Mon2, Naca, Myl6b, Pym1, Ap1b1, Fignl1, Spred2, Usp34, Prorsd1, ENSMUSG00000085165, Fbxw11,
Gm12148, Cyfip2, Mgat1, Trappc2b, Uqcrq, Zfp672, Cops3, Grap, Acap1, Fam222b, Nf1, Myo19, Pigw, Lrrc59, Mrpl10, Lrrc46, Fbxo47, Gm11630, Ghdc, Vps25, Psme3, Rpl27, Dcakd, Arhgap27, Rpl38,
Armc7, Sirt7, Mir6936, Dus1l, Cpsf3, ENSMUSG00000062352, Sypl1, 4933406C10Rik, Pnpla8, Gm47096, Eapp, ENSMUSG00000096349, Mipol1, Prps1l3, Fntb, Churc1, Tmem229b, Erh, Slc39a9, Cox16, Dlst, Acyp1, Golga5, Papola, Cdk13,
H1f4, H2bc4, H2ac6, Uqcrfs1, Serpinb6a, Ripk1, Prpf4b, ENSMUSG00000113170, Sema4d, Lman2, Tmem161b, A230107N01Rik, Ap3b1, Gm9776, Psmd6, Rpl15, Nkiras1, Ecd, Fam149b, Ppp3cb, 1810062O18Rik, Nek4, Sh3bp5, Ncoa4, Timm23,
Parg, Rnase4, Ang, Nup58, Bin3, Med4, Gpalpp1, Nufip1, Vwa8, Stk24, Card6, Med30, Fam91a1, Ndufb9, Tatdn1, Zfp647, Txn2, Pick1, Gm49486, Xpnpep3, St13, Ccdc134, Gm20324, Gtse1, Sco2,
Zcrb1, Pphln1, Pced1b, Ccnt1, ENSMUSG00000091050, Txndc11, ENSMUSG00000076258, Parn, Rrn3, Dvl3, Gm16618, Psmd2, Tra2b, Lpp, Atp13a3, Lsg1, Acap2, Rnf168, Pcyt1a, Adprh, ENSMUSG00000097576, Tmem39a, Son, Vps26c, Rsph3a,
Gm1604a, Mrpl18, Tcp1, Rhot2, Wdr90, Axin1, Cyp4f13, Adamts10, Gnl1, Prr3, Ppp1r11, Mrps18a, Polr1c, Yipf3, Abcc10, Gm20517, Bysl, Med20, Tomm6, Tomm6os, Nfya, Oard1, Tbc1d5, Ubxn6, Mydgf,
Yipf4, Srsf7, Ttc39d, Riok3, Ss18, Zfp24, Ino80c, Sft2d3, Apc, Gm10548, Fam13b, Taf7, Lmnb1, Grpel2, 1500015A07Rik, Rnmt, Mims1, Mbd2, Elac1, Ark2n, ENSMUSG00000056682, Pacs1, Ubxn1, B3gat3, Mta2,
D030056L22Rik, Tjp2, Atad1, Hhex, Tm9sf3, R3hcc1l, Nolc1, Stn1, Csf2ra, Dclre1c, Yme1l1, Mastl, Surf2, Surf1, Gm25541, Gm13421, Setx, Tbc1d13, Kyat1, Ptpa, Tor1b, Ciz1, Stam2, Ppig, Mtx2,
Itgav, Timm10, Harbi1, Atg13, Eif3m, Emc7, Arhgap11a, Tmem87a, Ganc, Tmem62, ENSMUSG00000105465, Ccndbp1, Hypk, Serinc4, Golm2, Gm14019, Dtwd1, Sppl2a, Snrnp200, 1810024B03Rik, Chchd5, Idh3b, Pcna, ENSMUSG00000087377, Snrpb2,
Kiz, Rbck1, Xkr7, Tm9sf4, Eif6, Gm16098, Manbal, Sys1, Gm14302, Gm20458, Pigt, Slc35h1, Trp53rka, Ddx27, Adrm1, Dido1, Fndc11, Snx16, Ythdf3, Nceh1, Actl6a, 6430590A07Rik, Slc33a1, Arhgef2, Khdc4,
Gm43714, Ash1l, Dap3, Cks1b, Shc1, Pygo2, Ube2q1, 4632404H12Rik, S100a3, Lysmd1, Scnm1, Prpf3, Gm26594, Mrps21, C920021L13Rik, Otud7b, Bola1, Slc22a15, Taf13, Extl2, Slc30a7, Dbt, Agl, Abcd3, Gtf2b,
Prkacb, Lrrc40, Gm43362, Rmdn1, Mms22l, Pnrc1, Nol6, Tln1, Creb3, Gba2, Rgp1, Exosc3, Ncbp1, Tstd2, Trmo, Inip, Haus6, Plaa, Itgb3bp, Tmem59, Tceanc2, Kti12, Cmpk1, Gm24045, Mutyh,
Toe1, Ebna1bp2, Cfap57, Utp11, Mtf1, Ago3, Rbbp4, Zbtb8os, Trnau1ap, Tmem222, Arid1a, Zbtb40, Micos10, Ubr4, Prdm2, A430005L14Rik, Dmtf1, Gm29254, Ppm1g, ENSMUSG00000106950, Zfp512, Nop14, Grk4, Sh3tc1, 2010109A12Rik,
Ccni, Bmp2k, Gm9484, Golga3, ENSMUSG00000086247, Fbrsl1, Gm42596, Ep400, Gm15559, Tfip11, Alkbh2, Atxn2, Diablo, Ddx55, Psph, Cct6a, Ppp1r35, Rnf216, Pdap1, Bud31, Uspl1, Mm2pr, N4bp2l2, Rpa3, Umad1,
Gm45062, Tmem168, Snd1, Zc3hav1, Malsu1, Smarcad1, Serbp1, Shq1, Mtmr14, Jagn1, Emc3, Fancd2, Tatdn2, Zfp422, Wbp11, BC049715, Etfrf1, Dnai7, Rpl28, Gm36371, Clcn4, Mir5620, Zfp780b, Cox6b1, Uba2,
Gm44818, Sec11a, Il16, Alg8, Rab6a, Fchsd2, Cog7, Gm44987, Lat, Tufm, Eif3c, Gm25579, Kif22, AI467606, Zfp553, Rnf40, Cfap119, Edrf1, Xab2, Pet100, Naxd, Letm2, ENSMUSG00000043794, Pomk, Ppp2cb,
Tusc3, Cbr4, Zfp869, Gatad2a, Ssbp4, Gm45546, Use1, Babam1, Zfp617, Tmem38a, Smim7, Dcaf15, Brd7, Chd9, Psme3ip1, Rspry1, Gins3, Setd6, Tk2, Psmd7, Dhodh, Taf1c, Zdhhc7, A130014A01Rik, Klhdc4,
ENSMUSG00000077421, Ankrd11, Spg7, Chmp1a, Spata33, Taf5l, Rbm34, Zfp317, Zfp26, Fbxl12os, Gm48069, Elof1, ENSMUSG00000111856, Srpra, Foxred1, Tbrg1, Hinfp, Cep164, Pcsk7, Rnf214, Zpr1, Hmg20a, Peak1, Neil1, Edc3,
Arih1, Rplp1, Pdcd7, Snx1, Tpm1, Rsl24d1, Ttk, Aste1, Nek11, Naa80, Hyal3, Klhdc8b, Ccdc51, Tma7, Dhx30, Pdcd6ip, Tgfbr2, Nktr, Zfp445, Med14, Gm14634, Cul4b, Bcap31, Abcd1, Cstf2,
Ncoa2, Sema4c, Mrpl30, Mitd1, AI597479, Nif3l1, Ppil3, Ttll4, Ccnt2, 2900009J06Rik, Rabif, ENSMUSG00000096712, Csrp1, Zbtb41, Rgl1, Arpc5, Scyl3, Nme7, Blzf1, Aldh9a1, Alyref2, ENSMUSG00000094668, Tagln2, Tfb2m, Cnst,
Acbd3, Rrp15, ENSMUSG00000097784, Zbtb2, Lats1, Reps1, Gtf3c6, ENSMUSG00000065870, Snord3a, Ostm1, Sgpl1, Fam241b, Cdk1, Pwp2, Trappc10, Ptbp1, E130317F20Rik, Fam174c, Dot1l, Gm10778, Prdm4, Hsp90b1, Ttc41, ENSMUSG00000092686, Actr6,
Gm17745, Cct2, Nup107, Tbk1, Mars1, Stat6, Baz2a, Limk2, Rnf185, 8430429K09Rik, Sf3a1, Ccdc157, Ppp3r1, Etaa1, ENSMUSG00000086468, Rmnd5b, Sec24a, Slc36a1, Sh3bp5l, Nt5m, Rai1, Akap10, Rpl26, Pfn1, Spag7,
Zfp3, Ssh2, Supt6, Sdf2, Crlf3, Rnft1, Mtmr4, Mlx, ENSMUSG00000085733, 1810010H24Rik, Grb2, Mfsd11, Srsf2, Snhg20, ENSMUSG00000088529, Mir6516, Cant1, Oxld1, Ccdc137, Arhgdia, ENSMUSG00000102881, Fasn, Csnk1d, Rab10os, Sf3b6,
Pdia6, Cbll1, Trappc6b, Mgat2, Rpl36al, Tmx1, Eif2b2, Psmc1, Lyset, Moap1, Vrk1, Yy1, Gm34220, Coa8, Bag5, 5033406O09Rik, Larp4b, Rala, ENSMUSG00000113528, Epdr1, Zscan26, Zfp322a, Nol7, ENSMUSG00000097375, Gm37238,
Cks2, Sptlc1, Thoc3, Rgs14, Cast, Arb2a, Ccnh, Zfyve16, Bdp1, Cenph, Gm41043, Srek1, Zswim6, Smim15, Depdc1b, ENSMUSG00000090358, Gm15326, Saysd1, Sec24c, Rft1, Ktn1, Chd8, Tox4, Rab2b, Rcbtb1,
Cab39l, Setdb2, Cdadc1, Ccdc25, Bnip3l, 9930012K11Rik, Fhip2b, Cog3, Pibf1, Dis3, Ttc33, ENSMUSG00000087532, Wdr70, Golph3, 1810049J17Rik, Rpl30, ENSMUSG00000115685, Rrm2b, ENSMUSG00000115249, Eny2, Nudcd1, Dscc1, Tmem71, Trappc9, Ccdc166,
Plec, Sharpin, Maf1, Zfp7, Gm49527, Micall1, Mief1, Ttll1, ENSMUSG00000118456, Mcrs1, 1700120C14Rik, Bcdin3d, Cox14, Larp4, ENSMUSG00000100084, Tfcp2, Zfp740, Ubald1, ENSMUSG00000087168, Zc3h7a, Ercc4, Ube2v2, Mzt2, Dnm1l, Rimbp3,
Cdc45, Ufd1, Eif4g1, Rfc4, ENSMUSG00000116733, Tfrc, Rubcn, Cox17, ENSMUSG00000095464, Senp7, Cfap298, ENSMUSG00000116607, Gart, Donson, Gm10785, Rsph3b, Gm49719, 1700010I14Rik, Fam120b, Zfp53, Elob, Tedc2, Tsc2, Nthl1, Mapk8ip3,
Antkmt, Stub1, Phf1, Snrpc, Atp6v1g2, Nfkbil1, Ddx39b, Gm22589, Cenpq, Mmut, Cnpy3, Ccnd3, Rab5a, Sgo1, Rpl36, Wdr43, ENSMUSG00000117637, Strn, Gemin6, Crem, Ccny, Zscan30, Galnt1, Slc39a6, Elp2,
Ankhd1, Tmed7, Eif1a, Fech, Mex3c, Sipa1, Ehd1, Gm14963, Rasgrp2, Otub1, Mark2, Wdr74, Hnrnpul2, Ttc9c, Snora57, 1810009A15Rik, Mir5136, Gm49416, Tut1, Incenp, ENSMUSG00000118100, Gm50324, Tmem216, Vps37c, Stambpl1,
Tnks2, Btaf1, Fra10ac1, Fbxw4, Ldb1, Xpnpep1, ENSMUSG00000097636, Eif3a, Nmt2, Arl5b, Nsun6, Nelfb, Tmem250, Sec16a, 0610009E02Rik, Agpat2, Gtf3c5, Ddx31, Gtf3c4, Crat, Dpm2, Cdk9, Mir2861, Mir3960, Ttc16,
Ptrh1, Rab14, Golga1, Gpd2, ENSMUSG00000054181, Tank, Dcaf17, Mettl8, Sp3os, Gpr155, ENSMUSG00000087176, Ift70b, P2rx3, Trim44, Kif18a, Dph6, Gm13972, Spred1, Rad51, Rpap1, Haus2, Lrrc57, Zscan29, Eif3j1, ENSMUSG00000104603,
Fahd2a, Vps16, Pced1a, Mrps26, 4930473A02Rik, Pank2, Mkks, Slx4ip, Gm56450, Psmf1, Fam110a, Kif3b, Commd7, Zfp341, ENSMUSG00000097602, Trpc4ap, Ergic3, 6430550D23Rik, Nfs1, Romo1, Aar2, Tgif2, 5730471H19Rik, Tti1, Rprd1b,
Ttpal, Znfx1, Zfas1, Gm25878, ENSMUSG00000098430, Rnf114, Adnp, Rps21, Mir3091, Mrgbp, Ogfr, Gmeb2, Zgpat, Arfrp1, Dnajc5, Impa1, E2f5, Eif5a2, 1700112D23Rik, Zfp639, Noct, Mbnl1, Gm26850, Tiparp, 4931440P22Rik,
Gfm1, Tmem131l, Gpatch4, Muc1, Cdc42se1, Mllt11, Nudt17, Gdap2, Wdr3, Tmem167b, Rtca, Slc35a3, Dnttip2, Cisd2, Eif4e, Mir1956, 2410004B18Rik, Usp33, Ankrd13c, Rps20, Gm24016, Dpy19l4, Osgin2, Map3k7, Casp8ap2,
ENSMUSG00000081592, Clta, Tomm5, Smc2, Smc2os, Dnajc25, ENSMUSG00000092345, Ptbp3, ENSMUSG00000046145, E130308A19Rik, Prpf4, Cdc26, Zdhhc21, Jun, Cpt2, Cc2d1b, Gm12743, Nrdc, Mob3c, Tmem69, Btbd19, Rps8, Gm26330, Snord55, Ppie,
Gnl2, Dnali1, Snip1, Zmym6, Tmem234, Eif3i, Khdrbs1, Srsf4, Ythdf2, Snora73a, Snhg3, Gpn2, Syf2, Eloa, Pramel12, Vamp3, Dffb, Cep104, Tprg1l, Ints11, Cptp, Fastk, Tyms, Ost4, ENSMUSG00000029089,
Ociad1, Uso1, Nup54, Hnrnpd, Gtpbp6, Pgam5, Gcn1, Anapc7, Aacs, Zfp11, Ssc4d, Lrwd1, Alkbh4, Plod3, Znhit1, Zkscan1, Trappc14, 6330418K02Rik, Usp42, Pan3, Atp6v1f, Tmem209, Ssmem1, Cyren, Mkrn1,
Gm10244, Tpk1, Tax1bp1, Gm43966, 0610030E20Rik, Pole4, Pcgf1, ENSMUSG00000079511, Ccdc142, Dusp11, 4930553P18Rik, Tmf1, Fbxl14, M6pr, Nop2, Arhgdib, Dera, Pyroxd1, Fgfr1op2, Ints13, Tsen34, Mboat7, Fbxo46, B9d2, Itpkc,
Pld3, 2310022A10Rik, Zfp60, Zfp715, Zfp719, Akt1s1, Mir707, Sphk2, Rpl18, 3110040N11Rik, Gm45016, Ints4, Trim68, Rpl27a, Tmem41b, Arl6ip1, Thumpd1, Lyrm1, Dcun1d3, Nsmce1, Cd2bp2, Zfp688, Inpp5f, Gm43580, 2310057M21Rik,
Ptpre, Bet1l, Ric8a, Pgghg, Rplp2, Mob2, Cdc16, Mrps31, Gm45453, Ikbkb, Nsd3, Rnf170, Hook3, Gm45692, Brf2, Gtf2e2, ENSMUSG00000049476, Leprotl1, Frg1, Aga, Clcn3, ENSMUSG00000045746, Zfp868, Gmip, Map1s,
Ocel1, Otud4, Elmod2, Fbxw9, A230103J11Rik, Tent4b, Gm45640, Polr2c, Edc4, Slc7a6, Utp4, Chtf8, Derpc, Pdf, Gabarapl2, 2810013P06Rik, Kdm4d, Cwc15, Panx1, Dnmt1, Tyk2, Smarca4, Herpud2, Gm29642, Arhgef12,
Ift46, Npat, Atm, Snupn, Ulk3, Clk3, Rpl4, Zwilch, Csnk1g1, Bnip2, Gm28731, Gtf2a2, Arpp19, Copb2, ENSMUSG00000051074, Msl2, Topbp1, Ccdc71, Usp19, Impdh2, Dalrd3, Ptpn23, Gorasp1, Ttc21a, Slc25a38,
Eif1b, D830035M03Rik, Wdr45, Gm45208, Zfp275, Atp7a, Alg13, Tcea1, Arfgef1, Eloc, Tex30, Nemp2, Ankrd44, Hspd1, Hspe1, Mars2, Raph1, Idh1, Pikfyve, Bard1, Cul3, Dock10, Lrrfip1, Cops9, Pask,
Ppp1r7, Nifk, Mcm6, Srgap2, Zbed6, Zc3h11a, Atp2b4, Timm17a, Camsap2, Dennd1b, Gm37045, Dhx9, Ccdc181, Gm7626, Uhmk1, 4930500M09Rik, Cfap126, Arhgap30, ENSMUSG00000091993, Cep170, Gm31728, Gm38161, Ulbp1, Pex7, Bclaf1,
ENSMUSG00000069713, Echdc1, ENSMUSG00000110830, Hddc2, Amd1, Dnajb12, Snrpd3, Gucd1, Ube2g2, Cfap410, BC024063, Txnrd1, Igf1, Scyl2, 1500026H17Rik, Dusp6, Osbpl8, Atxn7l3b, ENSMUSG00000097185, Cpsf6, Rap1b, Pip4k2c, Rnf41, Dnajc14, ENSMUSG00000086839,
Purb, Zpbp, Sec61g, Plek, Cnrip1, Cct4, Cfap36, Asb3, Erlec1, Mpg, Mat2b, Clint1, Rack1, Gm25296, Trim41, Zfp62, Mapk9, N4bp3, D930048N14Rik, Atox1, Arf1, Ncor1, Tvp23b, Ndel1, Per1,
Cyb5d1, Naa38, Slc25a11, Rnf167, Ywhae, Flot2, Utp6, Tefm, Ddx52, Usp32, Trim25, Tbkbp1, Odad4, Rundc1, Gm27029, Ptges3l, Gpatch8, Taco1, ENSMUSG00000085255, Ern1, Gna13, Gm11696, H3f3b, Unc13d, Tmc6,
Tepsin, Ndufaf8, Cybc1, Qtgal, Ldah, Pum2, Smc6, Gen1, Dock4, Zfp277, G2e3, Strn3, Gm527, Fut8, ENSMUSG00000112150, Plekhh1, Rbm25, Abcd4, Isca2, Npc2, Nek9, ENSMUSG00000088403, Slirp, ENSMUSG00000079036, Dglucy,
Ubr7, Gm20604, Gon7, Gm28051, Atg2b, Gskip, Mark3, 2810029C07Rik, Cdca4, Akr1c13, Trim27, Pgbd1, ENSMUSG00000085788, H4c9, H2bc8, H2ac8, ENSMUSG00000104771, Gm47732, Sirt5, Fam8a1, Higd2a, Nop16, Hnrnpa0, Hnrnpk, Rmi1,
Golm1, Fancc, Uqcrb, Ramacl, Trip13, Brd9, Arrdc3, ENSMUSG00000114554, Rasa1, Tent2, Il3ra, ENSMUSG00000104183, Tasor, Ercc6, Supt16, ENSMUSG00000097533, Ipo4, Tinf2, Gm49067, Lats2, Gm49361, Micu2, ENSMUSG00000097303, Mtmr9, Ppp2r2a,
Polr3d, Mir320, Zc3h13, Tpt1, Gm4285, Serp2, Naa16, Ggact, 4930594M22Rik, Nipbl, Lmbrd2, Skp2, Drosha, 6030458C11Rik, Myo10, Azin1, Gm49077, Eif3e, Eif3h, Rad21, Taf2, Cyrib, ENSMUSG00000099034, Zfp707, ENSMUSG00000116120,
Rpl8, 1110038F14Rik, Eif3d, Gga1, Atf4, Tnrc6b, Aco2, Phf5a, Xrcc6, Snu13, Mcat, Rapgef3, Kansl2, Atf1, Letmd1, ENSMUSG00000097827, Dazap2, ENSMUSG00000097093, Zfp597, ENSMUSG00000005983, Ift38, ENSMUSG00000103481, Coro7, Prkdc, Mcm4,
Ppil2, Ube2l3, Med15, Polr2h, Dnajb11, Tbccd1, Umps, Gm15829, Hacd2, ENSMUSG00000116840, Hspbap1, Wdr5b, Poglut1, Naa50, Atg3, Slc35a5, Tomm70a, Arl6, 4930547E14Rik, D16Ertd472e, Mir155hg, Rwdd2b, Hlcs, Brwd1, ENSMUSG00000117289,
Wtap, Luc7l, Ergic1, Crebrf, Ilrun, Def6, Rpl10a, Gm49889, ENSMUSG00000066170, ENSMUSG00000097714, Ppil1, Gm50068, Daxx, BC051226, Rgl2, Rps18, Vps52, Nelfe, Skic2, Csnk2b, Gpank1, Bag6, Abcf1, Trim39, Fer,
A930002H24Rik, Ankrd12, Ypel5, Foxn2, Ppp1r21, Mettl4, 2700099C18Rik, Kif5b, ENSMUSG00000117519, Esco1, Zfp35, Rmp24, Wdr36, Diaph1, Cep120, Smim3, Rpl17, Snord58b, Hdhd2, Haus1, Rab1b, Rela, Fermt3, Polr2g, Sdhaf2,
Cpsf7, Ccdc86, Dock8, Cdc37l1, Ak3, Kif20b, Cutc, Cox15, Dnmbp, Cwf19l1, Npm3, Gm15491, Wbp1l, Ablim1, Dennd10, Ankrd16, Fbh1, Abi1, Tor4a, Snapc4, Surf4, Stkld1, Spaca9, Ak8, Zer1

Transcription factor: Fli1 (Fli1 proto-oncogene, ETS transcription factor)
